# Thrombocytosis

Organism: Homo sapiens
Source: Enrichr library GeDiPNet 2023
Set type: genes associated with a disease
Resource: http://gedipnet.bicnirrh.res.in/

Genes (34):
HLA-DQA1 PDGFB SKIC3 TBC1D24 LMNA HLA-DQB1 MTHFD1 HBB ANTXR2 RPS14 TGFB1 PDGFA PMM2 ZMPSTE24 STING1 SKIC2 TET2 BCR CALR ABL1 RUNX1 SH2B3 IFNGR1 FGF2 ELANE
ACAT1 IFNA2 THPO HMGCL JAK2 MPL ADA2 RPS19 SF3B1
